Organism: Mus musculus
Source: miEAA, miRWalk GO mature

microRNAs (5):
mmu-miR-124-3p, mmu-miR-26a-5p, mmu-miR-340-5p, mmu-miR-425-5p, mmu-miR-758-3p

microRNA set: GO0021799 cerebral cortex radially oriented cell migration
